PMC3216694__F1
Homo sapiens, Harmonizome dataset PFOCR Pathway Figure Associations 2024

Regulation of mammalian physiology, development, and disease by the sphingosine 1-phosphate and lysophosphatidic acid receptors (Pathway Figure Optical Character Recognition, )

Study: PMC3216694
Link: https://pfocr.wikipathways.org/figures/PMC3216694__F1.html
Set type: pathway
Association: protein-pathway associations extracted from figures in published literature
Measurement: association by literature curation

Genes (7):
CA1, LPA, LPP, MAG, PC, RHO, SRF
